Organism: Homo sapiens
Source: Probes & Drugs

Targets (26):
- GROL: biochemical pActivity 4.4
- HSPD1 (heat shock protein family D (Hsp60) member 1): biochemical pActivity 4.77
- BLM (BLM RecQ like helicase): biochemical pActivity 4.55
- IDO1 (indoleamine 2,3-dioxygenase 1): biochemical pActivity 4.16
- FFP: biochemical pActivity 4.4
- MAPT (microtubule associated protein tau): biochemical pActivity 4.7
- HSPE1 (heat shock protein family E (Hsp10) member 1): biochemical pActivity 4.77
- CASP1 (caspase 1): biochemical pActivity 4.4
- KMT2A (lysine methyltransferase 2A): biochemical pActivity 4.95
- RORC (RAR related orphan receptor C): biochemical pActivity 4.93
- HSPA5 (heat shock protein family A (Hsp70) member 5): cellular pActivity 4.0
- LEF: biochemical pActivity 4.8
- HPGD (15-hydroxyprostaglandin dehydrogenase): biochemical pActivity 4.7
- SLC22A1 (solute carrier family 22 member 1): cellular pActivity 5.08
- MEN1 (menin 1): biochemical pActivity 4.95
- USP2 (ubiquitin specific peptidase 2): biochemical pActivity 4.6
- ALOX12 (arachidonate 12-lipoxygenase, 12S type): biochemical pActivity 4.65
- ALOX15 (arachidonate 15-lipoxygenase): biochemical pActivity 4.9
- HTT (huntingtin): biochemical pActivity 4.5
- CYP3A4 (cytochrome P450 family 3 subfamily A member 4): biochemical pActivity 4.7
- LMNA (lamin A/C): biochemical pActivity 5.45
- PF3D7_1443900: biochemical pActivity 5.27
- HSP90AA1 (heat shock protein 90 alpha family class A member 1): biochemical pActivity 5.1
- FTL (ferritin light chain): biochemical pActivity 4.85
- HIF1A (hypoxia inducible factor 1 subunit alpha): biochemical pActivity 4.4
- GROS: biochemical pActivity 4.4

Compound: DICHLOROPHEN
